Gene set: PMC5444738-oncotarget-08-30217-s003.xlsx-HALLMARK KRAS SIGNALING DN-PROBE
Species: Homo sapiens
Database: Enrichr library Rummagene signatures
Study: PMC5444738
Set type: gene sets mined from supplementary tables of open-access papers
Resource: https://rummagene.com/

Labelled down (35):
ADRA2C, AKR1B10, AKR1B15, ARHGDIG, ASB7, BARD1, CDKAL1, CELSR2, CPEB3, EDAR, ENTPD7, FGFR3, GAMT, IGFBP2, KCNQ2, KLK7, KLK8, KRT15, MACROH2A2, MSH5, NR4A2, PDK2, RIBC2, RYR1, SELENOP,
SHOX2, SKIL, SLC16A7, SLC29A3, SNN, SPHK2, TCF7L1, TNNI3, VPS50, WNT16
